Lens_fiber
Homo sapiens, Enrichr library Jensen TISSUES

Set type: genes or proteins expressed in a tissue or cell type
Resource: http://tissues.jensenlab.org/

Genes (9):
GJE1 MAB21L1 PROX1 PRX SCARNA16 SCARNA23 TIMMDC1 TMOD1 UBE2D2
